Gene set: Retinyl-palmitate Esterase Activity (GO:0050253)
Species: Homo sapiens
Database: Enrichr library GO Molecular Function 2026
Set type: genes annotated to a Gene Ontology molecular function
Resource: http://www.geneontology.org/

Genes (9):
- CES2 (carboxylesterase 2)
- RPE65 (retinoid isomerohydrolase RPE65)
- CEL (carboxyl ester lipase)
- PNPLA2 (patatin like domain 2, triacylglycerol lipase)
- LIPE (lipase E, hormone sensitive type)
- CES1 (carboxylesterase 1)
- PNLIP (pancreatic lipase)
- PNPLA4 (patatin like domain 4, phospholipase and triacylglycerol lipase)
- PLB1 (phospholipase B1)
